Gene list: rps6ka2
Species: Homo sapiens
Database: Harmonizome dataset GeneRIF Biological Term Annotations
Description: ribosomal protein S6 kinase, 90kDa, polypeptide 2. This gene encodes a member of the RSK (ribosomal S6 kinase) family of serine/threonine kinases. This kinase contains 2 non-identical kinase catalytic domains and phosphorylates various substrates, including members of the mitogen-activated kinase (MAPK) signalling pathway. The activity of this protein has been implicated in controlling cell growth and differentiation. Alternate transcriptional splice variants, encoding different isoforms, have been characterized. [provided by RefSeq, Jul 2008] (NCBI Entrez Gene Database, 6196)
Set type: biological term
Association: gene-biological term associations from literature-supported statements describing functions of genes
Measurement: association by literature curation

Genes (4):
- RPS6KA1 (ribosomal protein S6 kinase A1)
- RPS6KA2 (ribosomal protein S6 kinase A2)
- RPS6KB1 (ribosomal protein S6 kinase B1)
- RPS6KB2 (ribosomal protein S6 kinase B2)
